Organism: Homo sapiens
Source: Enrichr library Rare Diseases AutoRIF ARCHS4 Predictions
Set type: genes associated with a disease
Resource: https://amp.pharm.mssm.edu/geneshot/

Genes (200):
A1CF, AADAC, ABCB11, ABCB4, ABCG5, ABCG8, ACOT12, ACOX2, ACSM2A, ACSM2B, ACSM5, ADH1A, ADH1C, ADH4, ADH6, AFM, AGT, AGXT, AGXT2, AKR1C4, ALB, ALDH4A1, AMBP, AMDHD1, ANG,
ANGPTL3, AOX1, APCS, APOA5, APOC1, APOC2, APOC3, APOC4-APOC2, APOF, APOH, ARG1, ARHGEF10L, ASGR1, ASGR2, ASL, BAAT, BHMT, BHMT2, C2, C3, C3P1, C4A, C4B, C4BPA, C5,
C6, C8A, C8B, C9, CERS2, CFB, CFH, CFHR1, CFHR2, CFHR3, CFHR4, CFHR5, CFI, CLUH, CPB2, CYP2A6, CYP2C18, CYP2C8, CYP2C9, CYP2D6, CYP2E1, CYP4A11, CYP4A22, CYP4F2, CYP8B1,
DPYS, EHHADH, ENTPD5, EPHX1, F11, F12, F13B, F2, F7, F9, FGA, FGB, FGG, FGL1, FMO3, FMO5, FTCD, G6PC1, GBP7, GCKR, GJB1, GLUD1, GLYAT, GLYCTK, GNMT,
GPT, GYS2, HABP2, HAO1, HAO2, HGD, HGFAC, HNF4A, HP, HPD, HPN, HPR, HPX, HRG, HSD17B6, HYAL1, INHBC, ITIH1, ITIH2, ITIH3, ITIH4, KNG1, LDHD, LPA, LRP5,
MAOB, MASP2, MAT1A, MBL2, MGAT4B, MLXIPL, MST1, MST1P2, MTARC2, MTND4P20, NAT2, NR1H4, NR1I2, NUCB1, ORM1, ORM2, OSGIN1, OTC, PAH, PC, PCK1, PCK2, PCYT2, PGLYRP2, PIPOX,
PLA2G12B, PLG, PLGLB2, PON1, POR, PROC, PRODH2, RBP4, RBP5, RGN, RP4-608O15.3, RP5-966M1.6, RRBP1, SAA4, SDS, SEC16B, SELENOP, SEMA4G, SEPHS2, SERPINA1, SERPINA11, SERPINA4, SERPINA5, SERPINA7, SERPINC1,
SERPIND1, SERPINF2, SHMT1, SLC10A1, SLC22A1, SLC22A7, SLC25A47, SLC28A1, SLC2A2, SLC38A3, SLC39A14, SLCO1B1, TAT, TDO2, TF, TFR2, TMPRSS6, UGT1A3, UGT1A4, UGT1A9, UGT2B10, UGT2B4, UGT2B7, UROC1, VTN

Gene list: Homocystinuria
